# Distal tubule cells, Kidney

Organism: Homo sapiens
Source: ScType database
Tissue: Kidney

Expressed markers (17):
- EGF (epidermal growth factor)
- SLC12A3 (solute carrier family 12 member 3)
- POU3F3 (POU class 3 homeobox 3)
- KL (klotho)
- CDC42EP3 (CDC42 effector protein 3)
- SOSTDC1 (sclerostin domain containing 1)
- TMEM213 (transmembrane protein 213)
- FXYD2 (FXYD domain containing ion transport regulator 2)
- KLK1 (kallikrein 1)
- UMOD (uromodulin)
- EMX1 (empty spiracles homeobox 1)
- CLCNKB (chloride voltage-gated channel Kb)
- CLDN3 (claudin 3)
- KCNJ1 (potassium inwardly rectifying channel subfamily J member 1)
- CLDN8 (claudin 8)
- PCOLCE (procollagen C-endopeptidase enhancer)
- TMEM52B (transmembrane protein 52B)
